# MP_DEXTROCARDIA

Organism: Mus musculus
Source: MSigDB 2026.2.Mm, Mammalian Phenotype Ontology

congenital defect in which the heart is located on the right side of the thorax instead of on the left side (levocardia, the normal position)

Members (50):
Gas2l2, Ciroz, Zic3, Pkd1l1, Enkur, Mks1, Mgrn1, Cited2, Dnah11, Cfc1, Psme4, Zic2, Acvr2b, Daw1, Rpgrip1l, Rfx3, Anks6, Odad4, Dnaaf4, Cplane2, B9d1, Pierce1, Dnaaf3, Odad2, Mosmo,
Lrrc56, Cfap45, Bicc1, Pcsk5, Ccdc39, Pcsk6, Odad3, Foxh1, Drc1, Dnaaf11, Dynll1, Fgf10, Nat8f5, Cc2d2a, Invs, 1700093K21Rik, Pitx2, Megf8, Lefty2, Dnai1, Foxj1, Pkd2, Dnah5, Cers1, Dnaaf2

Exact source: MP:0000644
